Organism: Homo sapiens
Source: Enrichr library Rummagene kinases
Set type: gene sets mined from supplementary tables of open-access papers
Resource: https://rummagene.com/

Genes (1203):
H4C16, CCDC174, DAZAP1, ZHX1, WDR82, LMAN2, H2BC26, MAGEE2, SMARCD2, MSL2, DENND4A, CREBBP, UBR3, NR1H4, BRPF1, ALDH7A1, CCNE2, BRWD1, ING1, CDC73, GTF2H2C, HNRNPUL1, H4C2, ASB17, GRK5,
UMPS, RAB40C, E4F1, USP17L3, NEURL4, EYA1, RNF166, IRS4, HUS1B, CIAO1, SCAMP3, EGR1, NELFCD, PIAS1, OSGIN1, HEXA, H4C9, CDKN1B, GPS1, FLII, H2AC7, SUMO1, MTA2, H4C8, TMSB4X,
ORC6, MAGEA4, CDK9, COPS7B, S100A8, HOXB4, NCOA6, ZNF24, TUBB4B, HINFP, RADX, WRAP53, SCAF4, DCUN1D2, KIF1B, RASSF2, USP37, PPP4R3A, MAGEC2, SMARCA5, CEBPB, DTL, CYLC2, CAPZA1, NELFE,
UBE2W, JMJD1C, ATP5F1A, ZCCHC8, ZFR2, RPS19BP1, RPRD2, DIDO1, COPS7A, TP73, FASN, SHKBP1, BRSK1, GEMIN4, TICRR, ASF1A, RPAP3, NACC1, KDM4C, MCM10, AICDA, RCN2, TTI1, HIC2, ASB4,
SPIDR, GPHN, MAGEB2, CDK20, KLC3, TBP, MAGEA12, GPN1, AMOT, TRAP1, PRDM14, IKZF3, MAGEB1, USP17L25, MORF4L2, KLHL21, TAF13, DCUN1D1, GMCL1, UBE3A, ZFYVE19, AGAP1, TNKS2, U2SURP, UBR5,
OGDHL, GPN3, CIAO2B, MTMR3, BAG2, AGAP3, LRIF1, NAE1, H3C15, AKAP12, H3C13, PBK, PTBP3, G3BP2, UHRF1, PRIMPOL, WASHC5, HECTD1, THRAP3, AKAP8, TAF7, NIPBL, LIMCH1, NASP, RICTOR,
SNRPD3, CDC27, TINF2, ODR4, WWC1, HOXB7, SRSF1, CDKN2A, MCM3, DHX8, PTTG1, TULP2, HNRNPUL2, USP17L27, ARID1B, UBE2I, LRATD2, NUCLEOLIN, ZNF639, MAP7, E2F4, NF1, SPSB2, USP17L19, POLR2J,
BCCIP, GZMK, THRA, CDC14C, CDC45, EXOSC8, WDR33, DCUN1D4, KLF1, EPB41L3, NRDC, H4C11, BACH1, TLK1, DDX19A, ZFR, CPSF2, MCM3AP, GREB1, RBM7, NTPCR, STAG1, CDS1, ASB8, ORC2,
LIMS1, USP42, GINS4, FEM1B, TAF3, UBA3, G6PD, EXOSC7, MAGEA2B, MAK16, BRD8, TLN2, CAMKK1, ATAD5, CTSD, UBE2L6, TAF1B, NOP10, PYHIN1, GCC2, IKZF1, MCPH1, RNF115, PPIE, HSPA4,
GCFC2, TTI2, MAT1A, TAF10, GMPS, APOBEC3H, DPPA4, ZBTB32, PANK2, TSC22D1, TUBB3, CUL4B, DNAJA3, PGRMC1, MAST2, MYOF, SLC25A23, EMC2, ADAR, UVRAG, FOXD3, FOXP1, PSMD13, WDR5B, TBC1D1,
MAGEA9, PELO, WDR55, TUBB1, AAMP, CDC34, WNK1, YLPM1, H2AB3, RRN3, EHF, ABTB2, H3-3A, MAGED2, SOCS1, APOBEC3F, PTPN4, USP36, DCUN1D5, ARL3, DCAF17, MTREX, GZMA, ADD1, UBTF,
APOBEC3G, NELFB, LACTB, CHAMP1, MAGEA2, COMMD1, PBRM1, SYMPK, ORC1, ORC4, SERPINB12, BTBD6, ASB13, FOXE1, KDM4B, DDIT4, MAGEA6, TAF4B, PIAS2, CCDC88A, TEX10, NEK1, H2AC18, UGGT1, RAG2,
USP17L24, RBM48, LAS1L, MX2, ZBTB10, GTF2H2, RNGTT, PLEKHA4, CIRBP, OTC, DDX19B, MX1, THRB, TOPORS, VCP, VPS13C, CCDC39, DDX3X, BEND3, YTHDF1, TGM3, ZYG11B, CCAR2, MAP4, ELP1,
ZBTB7C, TIAL1, TMPRSS2, NCAPG, RBM25, TIPRL, CAPRIN1, POLR2K, WNT7B, SART1, H2AC20, CHTF18, PML, PTTG2, H2AC4, ANAPC5, PCBD1, MCM6, RABL2B, NRBP1, TIPIN, KIN, H4C3, ANAPC1, CCND1,
H4C12, ASB14, TOP2A, STAG2, FRMD6, ANXA2P2, PHF1, RNASEH1, ASB9, CBX1, LCMT1, LMO4, POLR2F, POLR2B, SLFN13, SPTAN1, INTS10, ERC1, MACROH2A1, APBB1, ARID1A, LMNB2, CDC7, ZC3HC1, BTAF1,
LMNB1, CST6, PSMC4, MCM4, PSMG1, TWNK, TRMO, H2BC13, DNTTIP1, NOLC1, RNF144A, CGGBP1, RNF11, ASB1, CLOCK, BRD4, MAPK8, KAT2A, MYB, DHX9, RRBP1, MYL12A, CBX3, ISG15, IBTK,
ZNF597, DNAJB5, ARHGAP25, CHD1L, KAT7, SMARCD1, HMCES, TAF1A, UCP3, OBSCN, TLE1, CDK1, GTF2I, PSMD8, DDX20, PAF1, USP17L10, PGR, MAGEA3, MTA1, GTF2F2, SUPT3H, AKAP11, ARID2, H2AC25,
ANAPC7, DDX25, DMAP1, DBF4, CBX5, RAG1, TFCP2, TUBB6, TAF12, MAST1, PPP5C, PSMB4, RNF128, AQR, HSP90B1, MARK1, DYRK1A, POLDIP2, COP1, CCDC106, SIRT6, H1-1, PURB, HOMEZ, ENAH,
EP300, MDM2, MCM7, MTHFD2, YEATS4, TAF11, LRRC41, CSTF1, SFR1, PSMD3, YY1, CHRAC1, POLR2C, UHRF2, PHRF1, DNMT3B, IGBP1, USP17L8, USP28, TAF2, SOX30, KRT76, SHLD1, MCRS1, PURA,
TADA3, TUBA3C, UBA7, ANXA6, TRA2A, ASB11, USP17L7, PHAX, DCPS, SMARCE1, HDGF, GHR, CDK8, CTDP1, SOCS7, HOXC4, USP17L4, LARP7, POLR2H, PSD2, SBDS, PRPF39, CDKN2AIP, TERF2, UBR4,
MEX3B, TRA2B, MARK2, HDLBP, MED17, MSI2, INTS1, SUMO3, EP400, DCAF7, IL24, ZNF277, PRIM2, HSPB1, KPNA3, BAZ1B, POLR1F, USP7, TAF4, XRN2, PLK1, UBXN1, NELFA, CAVIN1, GFI1,
CCNK, UBB, MAP3K6, GTF2A1, PSME3, FBXL5, SF3A1, UBE2L3, HAP1, FAM133A, KIF13B, DCAF10, AKIRIN1, AKR7A3, STK11, MPRIP, SOCS4, EMD, BAX, SELENBP1, E2F1, MAGEA11, KDM4A, SNRPB, COPS3,
KBTBD8, HBS1L, GPATCH4, STRBP, CDK4, DSP, USP17L26, MARK3, LEF1, CCDC6, USP17L21, PSIP1, PTPN14, MAGEA9B, DCK, CCNT2, KIF23, BCKDHA, LRR1, IGFBP3, ECT2, NR5A1, TUBA3D, USF1, FOXB1,
ANTKMT, SRP72, HNRNPR, DNAJC7, HNRNPA2B1, PSMC2, COPS8, UBE2D3, POLR2J3, RAI14, H2BC18, MDM4, COPS2, SNRNP200, CKAP4, CIAPIN1, ZBTB17, CCDC180, MSL1, CCNB1, TERF2IP, PCCA, ASF1B, PHLDA3, ETS1,
KHSRP, SSRP1, CIAO2A, RAD51AP1, POLR1H, USP17L12, SUPT6H, H1-2, WDR76, USP17L15, CBX4, ATAD3B, FUCA1, MYBBP1A, DLC1, SYN2, RBM14, RADIL, ASB16, CDK2, H2AC21, POLR1B, GGN, TERT, SKP2,
MIB1, ZER1, DRC1, TRIM33, LRRC47, ANKHD1-EIF4EBP3, FOXO4, CELA2B, KLHDC2, AKR7A2, SLC25A13, CDK11B, NEK11, SYNCRIP, KRT85, RASSF1, SNW1, POLR1A, CCDC12, ACTBL2, DMWD, SMARCA2, RBM14-RBM4, AP1B1, HOXD4,
NSD2, ITPRID2, CCNT1, KRT4, H2AZ1, KANK1, MIDN, KAT8, POU2F1, CDK12, DCAF1, HNRNPDL, DTYMK, ASCC2, HORMAD1, STRAP, UNC119, POLR2A, SKIC8, H3-5, PCMTD2, USP17L30, HMBOX1, RHNO1, CENPB,
KLHL20, NCOA3, RC3H1, TRIM28, ROCK1, DNAJA2, H2AC19, PHIP, CHD4, MAPKAP1, USP5, ISY1-RAB43, UBXN7, TRMT1L, TOP1MT, GEMIN5, CGNL1, DYRK2, CEP126, KIAA0930, PPARG, PSMC1, YBX3, BCLAF1, MATR3,
RNF146, SHLD2, SLX4IP, PYCR3, CDKN2C, PSD3, DAB2IP, POLR2E, CRBN, POLR2L, GTF2B, BAAT, ERCC6L, RNF7, APC, SUPT16H, HJURP, RTRAF, CELA2A, DNMT1, USP43, SMC1B, SUPT5H, LRRC39, NUDT6,
POU5F1, CHFR, ASB7, INTS6, DNTTIP2, CD99L2, PRRC2A, USP8, UBE2E3, KBTBD4, TAF15, H3C14, DCAF11, APOBEC3D, SNRNP40, SESN1, PARP9, GTF3C2, USP17L11, PGAM5, PGK2, TRIM37, BRSK2, POLR1C, BAZ1A,
COPS9, ZC3HAV1, GTF2E1, LMNA, ABRAXAS2, ABHD10, PARP14, FOXA3, TFAM, ILF2, H4C13, HELB, UTY, UBE2E1, BRD7, UBA52, NPLOC4, CDC6, ERGIC1, DNAJC9, PIDD1, LMO7, TCF7L2, KLHL2, FKBP5,
SMC1A, DDX17, AR, NONO, FAM133B, SNAI1, CDKN1A, RAB40B, MASP1, NCF4, DCTPP1, ORC5, SENP3, DSCC1, RBBP7, FLNA, POU2F2, KLHL25, DET1, DIO2, ELL, RBM4, KCTD13, MECP2, RBM39,
CAPN11, TAF1C, DAXX, H2AC12, CCNO, FKBP3, HNRNPU, HSPA14, PCCB, MAGEA10, RC3H2, UBP1, SCAF8, TRAIP, TNK1, SRCAP, HIF1A, H4C4, INTS3, RNF126, ATXN3, CEP57L1, KCTD7, TCOF1, H2AJ,
FZR1, BAG5, RPS27A, SPSB4, RNF111, MSH4, OTUD1, LTO1, PPM1D, KLHL11, CKB, PHF10, GINS1, PARP12, H2BC5, NFX1, H4C6, SRRM2, NUDT16L1, PGA3, MAGEA1, MAGEA8, H4C5, RBM3, SMC3,
RCHY1, BCL7C, APOBEC3B, ZNF638, BCR, SF3B3, ERG, TFAP4, H2BC1, UBE2D2, SKIL, DCUN1D3, H2BC11, GP1BA, TDRD7, ZNF830, CCNE1, TANC2, ARIH2, CEP164, CCDC124, TUBA1C, ABLIM3, PGA4, PAK4,
USP17L22, TRIM25, PEDS1-UBE2V1, DDX1, UBE2D1, DDX46, ZC3H18, TRIM31, ARHGEF2, MELK, FRYL, HNRNPA0, PCLAF, KIF1C, SSBP1, NPC2, TFCP2L1, NAT2, BAP1, LRRC14, TBC1D4, ANKHD1, KLK1, SMARCC2, SFPQ,
ARHGEF28, SAMHD1, WDR18, TERF1, TNFAIP2, FOXO6, CORO7, PLEKHO2, PAXX, SETX, PER3, HUWE1, PPP1R10, YTHDF3, TRIM27, MCM8, EYA3, YJU2, MYL12B, INTS12, DNAJA4, CRTC3, MAT2A, FUBP1, H2AB1,
BRWD3, AIFM1, UBE2E2, BCKDHB, MIDEAS, SOCS6, LUC7L3, DNAJA1, EXD2, LARP1, SLC25A22, MAGEB4, ABL1, GMCL2, ETV1, CENPX, NSD3, CASP3, POLR2I, COPS4, USP20, RBL2, UBA6, CHAF1B, SP1,
USP17L6P, CABYR, TIMELESS, TOP2B, APH1A, CDK16, RBM10, ACTL6A, TTF1, IGBP1C, HPRT1, PADI1, PLEKHA8, USP2, COPS6, SLFN11, WSB1, ISY1, ATF2, UBE2R2, USP17L2, CCNA2, ASB2, UBE2M, SRPX,
GTF2F1, USP17L18, CTR9, ANG, RFWD3, ATF7IP, POLR2G, SORT1, FSCN1, TRAPPC11, H4C15, WDHD1, PLA1A, ANP32B, NT5C2, INTS2, SYCP3, UBE2L5, ATMIN, MYO1D, RTCB, PHGDH, KATNA1, VRK1, SUPT4H1,
CDK11A, TRIM32, GTF2E2, ANAPC4, ATAD3C, HDX, TRIM23, RBM26, BID, SPSB1, SF3B2, RARA, KMT5A, USP17L28, NR3C1, CENPA, QPCT, KLHL9, INPP1, TMPO, MAP3K20, UFD1, TAF1, TOR1AIP2, USP17L13,
MAGEH1, GTF2A2, MTA3, PELP1, HMGA1, MAST3, POLR1G, RALGPS2, RBM27, PRDX1, TFF1, REXO2, KCTD10, ADAM22, ASB18, USP17L20, USP24, USP17L17, TNKS, BTBD1, H4C1, PLEKHA8P1, H2AB2, UBR1, LEO1,
NOTCH1, KAT14, COPS5, ELOA, YTHDF2, RAVER1, USP17L5, CDT1, KCTD17, AKIRIN2, HSP90B2P, HIF3A, SPATA2, TUBB, LDHB, TPX2, HMGN1, ZYG11A, DDA1, PSMD11, TTC5, KPNA2, SLCO4A1, ITIH5, RASSF8,
SRSF10, PPFIA1, E2F3, SUMO2, TEP1, IP6K1, SFRP2, PEDS1, GLI1, SIRT3, GTF2H2C_2, PSMD7, SLF2, FBH1, NAT1, HPS5, PIAS4, ZBTB33, POU5F1B, TONSL, RABL2A, RWDD4, AIRE, PGK1, KPNB1,
TRIP13, ZEB1, L3MBTL2, CNTN4, HOXA4, ZBTB8A, FOXO3, PCGF1, TAF1D, WASHC4, NUMA1, USP17L1, PRIM1, PDE12, RBBP5, HNRNPH1, TSC1, LTN1, PDX1, RUVBL2, KBTBD13, MAGED1, RASGRF1, RND3, SLF1,
ASB10, ZNF598, OLA1, ASB5, DHX36, PTTG3P, ZFP36L2, DNAJB13, HSF1, POLA2, ZNF35, TAF1L, SIRT1, PPP2R5D, DNAJB1, PPM1G, MYO7A, CREB1, RNF20, CETN3, AKR7L, OSBPL3, USB1, RAB40A, ATAD3A,
SMARCAL1, H4C14, MNDA, H2AC8, POLR2J2, RAB40AL, RTF1, DCAF15, PGA5, GINS2, HSPA9, USP17L29, TOP1, ORC3, RAD21, ANAPC2, ZBTB14, NF2, ABCF1, CDC16, CFAP52, WRNIP1, RRN3P2, LUC7L, FAM219A,
FGL1, TCERG1, SOCS5, PIF1, AIM2, ZSWIM8, GADD45B, BANF1, EYA2, TAGLN2, GALK2, ETHE1, STN1, EIF2D, ANXA2, OSBP2, BICRAL, POLR1E, TTLL12, MSH5, PSMC5, MACROD1, SCAI, CLSPN, CDC14B,
WSB2, POLR2D, CBFB

Gene list: PMC8275599-41598 2021 93715 MOESM5 ESM.xlsx-ACC nonDDR-non-DDR DDR1
Study: PMC8275599
